Transcription factor: ZBTB45 (zinc finger and BTB domain containing 45)
Species: Homo sapiens
Database: ChEA3 tissue library, innate immunity
Content: genes co-expressed with the factor in samples of this tissue

Co-expressed genes (300):
SCAF1 RBM42 NAA60 TMUB1 FBXL6 AP5Z1 MAP3K11 IKBKG CPTP RALY LMF2 ORAI1 HGS HPS6 PPP4C ARHGDIA TMEM259 SLC66A2 SGTA E4F1 ZNF787 UBE2J2 SIRT6 C11orf68 ADRM1
PPP1R35 EML3 EGLN2 RPUSD1 GNB2 URM1 MMP24OS SPI1 HDAC10 GFER PPP1R12C ANAPC2 SLC52A2 COMMD5 RILP BAX RANBP3 SPNS1 FADD RAB1B MBD3 CHMP6 SHARPIN ARL8A AUP1
HSF1 KEAP1 C8orf82 ZNF668 TSC22D4 DPP7 RAB35 NELFB TMEM115 CAPNS1 KXD1 R3HDM4 CTU1 WBP2 VPS18 FIZ1 CHMP1A ZNF524 EFHD2 ATOSB ZNF598 ZNF865 DUS1L CORO7 SLC66A1
RHOG UBE2M STXBP2 PWWP2B RFNG C6orf47 HDAC11 TPRA1 SLC10A3 ATG4D RELB TNFRSF1A DCAF15 TOR4A SERTAD3 DRAP1 B3GAT3 MPDU1 SLC39A13 ARAF CISD3 FO538757.1 MED15 CFAP410 FASTK
MAP1S ZNF784 SMG9 TOM1 CYBA OTUD5 GMIP GPAA1 IRF2BP1 STARD3 MYL5 GLI4 GNPTG RAB4B SDF4 ACTR1A TESK1 LGALS1 CCNQ NOC4L FBXL15 PGAP6 TMEM250 NR1H2 SLC4A2
TRAPPC1 PCNX3 WASH3P ADAT3 RHBDD3 WASHC1 SSNA1 MAP2K2 ZNF513 RNASEK FERMT3 PGP MROH1 TNFRSF14 B4GALT7 GET3 LRRC14 CCDC71 RHOT2 LRFN4 INO80B-WBP1 EMC10 PRCC NFKBIB GGA1
MCRIP2 ABHD17A TPGS1 EMP3 COPE MUS81 ARPC4 ZNF579 MED25 CTDP1 AGPAT2 TEPSIN TMEM203 POLL BLOC1S4 INF2 FBXW5 VAC14 MYPOP VKORC1 JOSD2 CCDC137 SIRT7 POLR2E ZFPM1
RP11-2C24.9 TELO2 SNAPC2 RNPEPL1 CCM2 ZGPAT SNF8 C8orf58 RING1 NACC1 METRNL RNF25 GNA15 CARD19 ABCD1 MRPL41 RNF126 MRPS2 EVA1B ARFGAP1 CD151 NAPA KIAA2013 TPRN SPSB2
PRR14 BRMS1 SLC61A1 XAB2 KLF16 ZDHHC12 DGAT1 NFKBIE LIN37 GPATCH3 AURKAIP1 PLCB3 GPR137 ZNF580 DOHH SNX8 OVCA2 TEN1 WASH6P CLN6 TBC1D10B CIAO2B EXOSC4 MAP7D1 CHKB
PPAN SERTAD1 COMMD7 JMJD8 SIPA1 NME3 TRIP6 SELENOO CTSZ DNAJB12 ARF5 SH3GL1 CTDNEP1 KDM8 PFN1 CDC34 CCDC124 PHRF1 DPM2 CLCN7 CHFR MED16 ZFPL1 EIF2B4 MYDGF
MVP OGFR IRF5 CD2BP2 EMD RRP36 TRAPPC14 SLX9 HCFC1R1 BBLN SLC75A1 GRN ARHGAP22 CHCHD10 PHF23 ARL2 PARVB TMED9 SART1 PLIN3 ZACN ABHD12 TEDC1 CST3 GAK
CCDC61 DUSP23 HOMER3 GRINA LAGE3 LYPLA2 SDHAF2 TAF6L ATP6V0C MRPL28 PIGQ RAB11B NUDT14 SORBS3 CAPZB FHIP2B RPS6KB2 PDRG1 CDK9 HOMEZ SLC43A2 MRPL38 KCNN4 APEX2 TYROBP
